# RNA splicing, via transesterification reactions

Organism: Homo sapiens
Source: Harmonizome dataset GO Biological Process Annotations 2023
Set type: biological process
Association: gene-biological process associations from curated gene annotations
Measurement: association by literature curation

Splicing of RNA via a series of two transesterification reactions. (Gene Ontology, GO_0000375)

Genes (25):
SMNDC1, DBR1, SF3B1, SNRNP40, SRSF10, PRPF6, PRPF8, SF3A3, PRPF4, PRPF3, TRA2B, SRRM1, KHSRP, TXNL4A, MPHOSPH10, DDX23, SLU7, BCAS2, LSM1, SF3B4, SRSF4, GEMIN2, SF3B3, SCAF11, WDR83

Link: http://amigo.geneontology.org/amigo/term/GO_0000375
